Transcription factor: MAX (MYC associated transcriptional regulator X) (part 3 of 5)
Species: Homo sapiens
Database: TFLink, small- and large-scale evidence

Targets, continued:
UGP2, SPOCK2, RBM26, SLC29A4, FAM151B, F11R, TRAPPC11, SPHK1, CORO1A, PSMC1, TMEM176A, CCNH, ANKEF1, RUVBL2, SIRT5, HTR6, ITPRID1, MSMB, CSNK2A2, LPCAT4, IFI27L2, ZNF793, SNTB1, DLAT, KLF16,
SEMA7A, PTDSS1, SPIB, MTOR, SNRPF, BORCS6, FRMD4B, RND1, LIPE, HECTD3, PLCXD1, DYNLRB2, LOXL4, DHRS4L2, PHOSPHO1, IER3, ORAI1, CHCHD2, GADD45GIP1, PLEKHF2, H6PD, SPEN, CDH11, GSTT4, MIMS2,
TCF3, CLSTN2, CPAP, KCNA2, MAGT1, GALNT8, ARL11, ITGB1, TTC22, DDX18, CATSPERD, SHPK, RPS6, GNAS, REC8, ZMYND15, OLFM2, MOB1A, TAF12, CC2D1B, PPP2R1A, IMPACT, RCAN2, ST14, ZBED5,
LRMDA, PML, PARL, NFATC2, GPR20, SMIM22, CDH23, SLC46A3, KIF21A, MIOX, MCL1, LSM12, SCGB2A1, E2F8, ETFRF1, METAP1D, KRTCAP2, ACAT2, ERCC5, RPS19BP1, ARL2, PCNA, MGST3, ZNF566, SCAI,
SGIP1, RING1, CEACAM21, OMG, SGK3, COQ5, LRAT, BAP18, MAD2L1BP, SAMD10, MYSM1, MASP2, SMARCA1, RNF103, COX16, NRBF2, SBSPON, SLC39A8, LYPD6, GADD45B, FCF1, ZNF415, CREBZF, TTC9, INSM1,
ALDH9A1, TMEM33, ACAP1, MARCHF8, MID1IP1, SLC49A4, NFE2L1, NME3, ZNF438, PPP1R26, C15orf62, VPS9D1, CGGBP1, SIN3A, DES, DCTD, EEFSEC, NALF1, HSBP1L1, CCDC149, EDEM2, EIF3E, AKR1A1, SMIM14, ZFP90,
SLC39A5, SCYL1, NELFB, NRP2, ZNF525, APEX1, OR52A1, NACAD, C1orf54, TRIM29, FAM110C, UBE2F-SCLY, PCSK5, CNST, GJD3, SLC26A1, PEG10, GBX2, KLHL33, ZNF787, SSTR4, LCN10, PRF1, UTRN, ORC1,
SDE2, ACER2, FTCDNL1, ENG, H2AZ2, TTF1, PNCK, CAMK2A, USP14, ARID3A, FUT7, TOR1A, CAND2, ZXDB, TXNIP, ERICH4, MVB12A, TGM4, TRAJ33, SHISA9, METTL22, PLK4, LUM, ACVR1C, PAQR6,
CYBRD1, GPN3, MSC, THOC1, ZNF223, BCL3, MSTO1, THAP4, NAALADL1, TMEM185B, SV2A, GPR62, COG6, ALKBH3, GNL3, TBXAS1, TMEM131, KPNA4, RNF208, ATM, CACTIN, MRPL24, C6orf141, AADAT, RAB23,
FAM25G, TTLL8, AP1B1, MTHFS, WDFY3, DCUN1D5, CHKB, GRINA, SLC8A1, C16orf54, SETD7, NBEAL2, MGRN1, SF3B3, KRCC1, MED4, TRABD, HRH2, CLMB, SCIMP, RBM18, LINC02693, PRM1, MBD4, TRIM14,
MYLK4, DCLRE1A, FAN1, PRAG1, NCBP2, USP24, NUDT17, ZNF90, NOS1AP, TTC27, RSL24D1, ITGB6, NTN4, GYS1, PLA2G2C, B3GNT3, CCNB1IP1, NICOL1, ZNF16, KIAA0513, ZNF214, ARPIN-AP3S2, HSPA4, ANP32E, GPRIN2,
CTNS, SNRPG, GPR19, IRF2BP2, SLC35A2, CD40, BTG1, ZNF382, KANK4, CLMP, KLRC4-KLRK1, IFI6, RECK, ODAD4, EXOSC5, HTR2A, PLK1, SH3D19, AKAP9, PPP1R9B, CLDN23, ADCK2, URGCP, ADGRD1, BRPF1,
KBTBD7, KMT2A, ZNF396, LLGL2, ZNF219, MON1A, PTPN2, ELOVL1, GTF2F1, EDDM13, TIAM1, SERPINE2, DGAT2, TRBV7-1, MIF, CYP19A1, ADISSP, PPP1R3A, ULK2, ASZ1, DHX8, UBE2G1, MALL, DNAH6, SYT13,
CAAP1, PLCXD3, C3orf36, PTGIR, NOXO1, CHCHD7, EIF1AX, CLGN, CRTC1, PRPF18, AEN, DYRK2, FAM181B, IGFBP1, ALKBH1, FRMD5, RPL32, RPL29, ZNF91, NINJ2, PSG11, SEBOX, GRIA4, NELFA, TANGO6,
TRAJ48, COX6B2, AK2, AGFG1, ASCL2, SH3GL3, ZNF30, UBAP2L, SRP68, CSF2, SEC23A, ANK1, NWD2, HSPA1L, ADAD1, SLC22A13, ZNF66, DMTN, MSGN1, ZHX2, SMIM29, GDI1, PNPO, PSKH2, SPATA33,
HOOK1, DNAJC5, EVA1B, TECTB, SRSF12, TOP2A, WWC1, IMPG1, TMEM150A, SMIM3, MT-ATP6, ESM1, SLC6A7, PPP3CB, NIP7, RRAGD, HSD17B12, CEP83, SLC4A7, GEMIN8, BIN1, RFTN2, NDUFB11, SPNS2, S100P,
SLC18B1, ESRP2, MUC1, CCDC117, SLC13A4, ZNF417, C5AR2, PIH1D1, ANKRD36, CIMIP5, RAB22A, GPATCH2, AURKB, ATP1A3, EIF2AK3, TBCE, GAB2, CRYBG2, TAF15, IGLV5-52, TALDO1, ADAMTS15, RETREG3, DHCR7, GASK1A,
EGF, RASGRF1, TNFSF13, NDST2, ANXA4, TSLIG3C, C3orf18, YDJC, ZNF835, ZNF761, NT5DC2, RNH1, APEX2, GTPBP6, FAM184B, DIP2B, SERPINF1, LYRM1, CCDC69, PKN3, TMED1, CCDC91, NEK3, IL6R, OMA1,
C19orf12, RPS19, AP3B2, EHMT2, LMF1, NXPH1, FGF7, LRRC23, ATP13A2, PSMB11, PAAF1, HEYL, CTCFL, FARSB, LMTK3, GTPBP3, ZNF442, ANKRD6, HMSD, RPL17-C18orf32, ZNF524, ZFAND6, SSUH2, NDUFAF4, ZNF706,
SUV39H1, REELD1, KLRC4, AP3M1, CRYAB, SPMIP5, KRTAP12-3, GHITM, MT1B, DEPDC7, ARHGEF9, TLCD1, RNF2, EML4, IGLV1-47, ZFC3H1, OTUD7A, SOX13, PAX2, SLC35F2, MORN2, CRAMP1, ACOX2, SBK1, RGS9BP,
GPBP1L1, TMT1A, CD63, MXRA8, KDM4C, ANKRD20A3P, CNBD2, CARHSP1, SRPRA, NCEH1, MUC5B, CARINH, DPAGT1, NCCRP1, CTU1, CPEB3, MLC1, IMMP1L, SSTR3, SH2B2, DOCK7, SDC3, KRT222, NINL, TPST2,
FRMD3, SMYD3, CDV3, CYTH3, STX3, TGFBR3L, NBPF12, RSPH14, CIAPIN1, C6orf58, KPNA7, LCE2A, SNIP1, SAXO1, MRPS33, PSMA2, AP4B1, ALOX5AP, SPHKAP, MYO3A, NOX4, ANXA7, TRBV13, PLXNB3, STRIP1,
SH3GLB2, IGSF9B, GALNT4, DUS2, EPPK1, PIP5K1C, ROBO2, CYP7B1, SERPING1, ZC3H6, PABIR2, SHFL, GNA13, MROH8, SYMPK, AMOT, CTDSPL2, PRKACB, ARHGAP29, CAMK2N2, ANKRD49, TMEM14B, CXCL2, MRPL23, UBFD1,
COL26A1, TMEM8B, DUOX1, P4HB, GLRA1, CIMAP1B, SEC14L1, TRBV29-1, NCAPH, TMEM130, SLC6A2, NAA25, NUFIP2, WDR5, C12orf43, GOT1L1, SPATS2, RPL27A, MKNK1, MCOLN3, RHEB, DRP2, RPS6KB2, UNC5B, ZNF70,
DEGS1, FAM180A, LRG1, HRH3, AQP4, GRIP2, NLE1, GTSE1, HES6, SPACA1, H2AC25, SNX15, RIPK2, TNNI2, FSIP1, HNRNPLL, RPL4, DIPK2A, NTS, IGLJ2, CTSC, EFCAB11, PTPRS, IQCM, ANKRD34B,
SPRY3, EP300, RIMKLB, GABRE, HCN3, TPD52L3, SPAG4, GLRX, NAIF1, CSF3, KCNC2, TUBA1C, GGN, ACTR2, MSMP, KIAA1328, CMC2, HNF4G, ASPG, MISP3, UBE2W, GRXCR2, CDHR2, TMEM256, SLC25A42,
ERGIC2, BET1L, DQX1, CENATAC, CIRSR, RBM14, PCMT1, RNF224, UMPS, KLHL7, PATZ1, HEG1, MN1, DDX53, C4B, ARMC7, SUCLA2, L3MBTL3, NPAS1, BTBD6, FGFR1OP2, TRMT2B, RGL4, COMMD7, TRIM45,
SLC23A2, RIC8A, RAC3, GZMM, CSF1R, COA4, RHOA, TRIP11, AARD, PCDHB10, N4BP2L1, CPOX, ZXDA, BMP8B, ALLC, ACACA, NGF, OTX2, ONECUT2, FZD2, CCL3L1, PGM2, RNF213, TPP2, RBM43,
ZNF267, NHLRC1, ACTBL2, PRPF4, ZNF225, DEF8, TYW3, FZD6, MTRNR2L1, SLC9A7, NUDT9, ZNF629, ERO1B, HSD11B2, SPSB4, EML3, CWC22, ERV3-1, DGKI, RCN1, NUTM1, ZNF574, MPP1, SLC4A10, LEPROT,
UBE2E3, CASP1, SEMA5A, SLC34A1, GIN1, PTPRU, FOXF1, YPEL4, NUTF2, FAM240B, S100A2, GDF2, MOSPD1, C1orf167, RASAL2, CHRNA2, FAM90A1, LMTK1, IWS1, SAA2-SAA4, TACR2, GJB1, ZNF507, KPNA1, TMSB4X,
SEMA3A, DDX39A, IGSF11, MAT2B, CD79B, TCP11, MYNN, CTSK, ZIC2, VAMP8, NOC4L, PIWIL3, C7orf25, WDR72, POLR1H, CNTLN, ZP1, PDRG1, RAF1, ATXN7L3, APPL1, MICOS13, TEAD1, BEST3, MATN3,
DCTN6, FHAD1, TRAPPC2, HCFC1R1, NAGLU, SLC36A1, GPR84, CBX7, BCL11A, PHACTR4, TMEM129, ITPRIPL2, GID8, CCNB3, ELFN2, DAAM1, UNC80, EBF2, CCT5, C1orf116, LDHD, TOMM20L, DDR1, DPYS, MYO3B,
ZFP1, BTNL2, FLVCR1, SLC25A40, OPN4, MAP3K12, RINL, SCO1, BCL9L, DDX46, CNGB1, NIPAL1, CUX2, HACE1, TRIAP1, FBXO10, SNAI2, DHRS4, CMYA5, ENO4, SPHK2, CAPZA1, ZBTB44, ZNRF1, PLEKHB1,
KLF11, RAI14, CXXC1, SNRPD1, RC3H2, POLD4, HDHD2, TMEM78, HBP1, HSP90B1, SEPTIN10, MRPS11, NUDT10, CES2, PDLIM7, COX15, RLF, CYP17A1, GPAT3, ZNF140, CDC42BPB, EFHC2, IL20, PRCD, ZNF19,
RNF152, ASAH2B, SLC4A8, PLAAT2, RAD51D, TRAJ31, FOXJ2, ZNF280C, SACK1E, CLEC11A, BTBD9, ZNF707, TREH, FAM50A, AKT1S1, CAPN14, RELT, TUBGCP3, MRPL45, H2BC13, RAB31, IQGAP2, KPNA6, IGBP1, SLC27A3,
MPZL3, CAMSAP1, KRT10, ZBTB10, ARMC6, AHRR, TDRKH, UEVLD, GAPDHS, ABCD1, CEP57L1, STX6, EXOSC3, SLC29A1, CWF19L2, TFDP2, APC2, RBM3, RBBP9, ELP3, TCAIM, PHACTR1, ADGRG1, CHCHD6, NMI,
CD83, NMU, PUM2, CSTPP1, MZF1, TMCC3, GC, IVD, HLA-F, PKNOX2, DTX4, RADX, C8orf88, CYP2S1, MRGPRE, CARF, TMEM185A, TRIM44, PRIMA1, EIF3D, APOM, USP25, PAPSS1, ZNF177, GPX1,
GPR78, PRKAB1, THOC7, DNAJC7, ASXL1, MRPL1, TLL2, FAM217B, HRG, LAMTOR4, MEF2D, COLEC10, PDE8A, GRHL2, OTP, MT-CO1, SAMD12, TRBJ2-7, ARL4A, CA7, MMP12, DKK3, AMIGO3, SHC3, GATA5,
ZNF385C, EFNA3, U2AF2, PKDCC, IDH1, INAFM1, PELI2, GDF6, FAT3, ERVMER34-1, TMX4, DNAJB4, MREG, TBC1D8, AIF1L, LYPD5, HNRNPAB, SERTAD1, UCK1, CHRNB1, DNAH8, FANCL, C3orf38, FGF8, CXCL8,
BMAL1, TEX48, VSTM5, NADSYN1, LSM5, SNURF, SNX1, RTRAF, EYA1, SAA2, USP8, GGT7, SMOC1, MAEL, PLCB2, LMX1B, ATG2B, FGD4, PLXDC2, CNPPD1, SLC52A2, ZNF513, TANK, CFAP157, AOAH,
NBPF1, CENPC, UNCX, SEC13, RGP1, MED13, EEF1AKMT2, MED11, ARFGEF3, CCNA2, MRPS24, PRMT7, TXNDC12, DHX30, TRMO, CPB2, PEX16, GP6, NOP14, NUDT16, ATG16L2, MTMR12, ZNF784, CFAP20DC, ABCC9,
SNAPC2, IHO1, CARNMT1, BEND6, HEPH, AGPAT2, LAGE3, DDX6, FOS, RARRES2, PMFBP1, ARL17A, VOPP1, CDCA7, DENND3, CLDN12, SUMF2, PAIP1, TMEM168, TBC1D22B, PGS1, PRKN, FRRS1, BTLA, PTPRCAP,
RNF185, FBRSL1, UQCRH, FOXN4, BDH2, L3HYPDH, YES1, GRIN3A, RAB10, CCDC40, PDE11A, SCARA5, PRDM8, CFL1, TSSK3, GRB7, ZFYVE28, RPL39, CA13, ADORA1, HSF4, INSL6, SPARC, LUZP2, FAM131B,
MARCKS, SFI1, SLC4A1AP, SRD5A2, CORO7, SLC22A17, PYCR1, STX16-NPEPL1, CDX4, DUOXA1, SELENOW, STYX, SLC25A3, NDUFA3, NOG, DCHS2, CRIM1, TARDBP, ABHD2, KCTD6, SAMD8, SLC5A2, CLTC, OTOP1, SPRYD4,
PSG5, FBXO41, NAB2, TRA2A, AZIN1, BIRC7, SHANK2, SLC38A7, ZC2HC1A, IER5, TRIM16, B3GALT6, CIMIP1, BARHL1, JAK1, LAMTOR3, IDH2, TAC3, EBF3, USP46, CHST15, MSI2, ST7L, ZNF675, CERS1,
MANBA, TMEM53, CTNNAL1, DRAP1, ICAM1, EFCAB14, INVS, ARHGAP5, RAP1GDS1, HOATZ, BLOC1S5, PPARA, RCC1, EFEMP1, CD22, METTL3, IGHV1-2, TXNDC16, ZNF705A, TNFRSF13C, ATG5, CILK1, LY6K, CRAT, NKAIN2,
LNPEP, LRRC9, OSCP1, FBXO25, PPEF1, PLSCR2, MOCS2, CDYL, A4GALT, FAM131C, PYCARD, COQ8A, DUSP22, TCF20, SCGB2A2, ARHGAP39, NDUFA7, DAP3, GINS3, NPRL3, SH2D2A, RNF113A, MCC, FILIP1, WASL,
R3HDM2, DST, DUS1L, NOP58, DDX41, ZNHIT6, PTGES3L, EPHA7, PEBP4, CXorf65, CLU, DNAJC8, RNMT, PRR4, SMAD2, RALGAPA1, GINS4, GIGYF2, MYO1G, PLAAT1, C1orf198, RPS27A, MLYCD, CELF1, OSR2,
COA3, TAMALIN, ZFYVE9, ZNF460, TMEM41A, PRR11, HMGN4, DOK6, EFHD2, C8G, KCNIP3, RBFOX3, SNX19, CCAR1, ANO4, H2AC7, AASS, WHR1, NECTIN3, USP54, PTPRN, MACROH2A2, SPARCL1, FLT3, PTCD1,
KLK6, SYNGR2, SANBR, RNF122, TMEM256-PLSCR3, PIK3R2, MICU3, NDUFA2, PRR3, COG4, GLP2R, VPS4B, ZNF250, STOM, MUC12, PRKCI, FMO5, TPRN, CHKA, ANKRD28, ABI2, HHIPL1, TSPAN15, ZNF853, RBM44,
SSMEM1, GATA4, PROX1, EMID1, PRKCQ, VGLL1, ZFP41, LINC03040, CDC37, DENND6B, RIC8B, ATAD5, PRM2, TBC1D15, NR4A2, ZNF547, AHR, SHOC1, AGRN, MED21, CIBAR1, PRELID3B, LAYN, DNMT3B, NME4,
TMEM63C, PEG3, GPR6, SLC40A1, LY75, PSEN1, ZNF554, GBX1, GRAMD1B, LAMA5, VGLL4, CCNC, ZNF404, LMO3, ACTR10, MEF2A, LATS1, HOXC12, CRTC2, TPD52L2, MPG, ANKRD33B, SURF1, NEUROG3, VMA22,
FH, GPX4, STK17A, STX7, TNFSF15, AARS2, FOXRED2, ALX1, FXYD2, NRCAM, KMO, HARS1, MT-ND4L, MTBP, BCAR1, SCFD2, TRBV6-4, THRB, PKM, NTHL1, SLC33A1, ZNF354C, ZNF69, PFKM, ZAR1,
GPAT4, HPX, COL21A1, MRM3, SLCO5A1, TIMM29, ZNF512B, SNTG1, ARSI, WNT6, HEY2, S100A8, OARD1, ARHGEF15, GATM, PLEKHG7, BCKDK, DAZAP1, SF3A1, PMPCA, POU4F3, SLC2A3, SYSRN, PALM, NPR3,
RNF10, UBE2D1, KCNMB3, TACC2, TNFRSF11B, VSTM2L, TNFAIP1, PYGM, PIGM, RHBDL2, TTC14, BCDIN3D, BAG5, FAM222B, GSK3B, CLIP4, SRPK1, RPRM, TSTD2, WDR4, ARL6IP6, MAP4K1, PRLR, SGTB, RNF5,
SAV1, LIMD1, MEIOC, HOXC8, ZNF714, RNF223, GPR156, NNMT, NR1H3, APOC2, SPATA2, AGMAT, RPS6KA2, MPO, DUSP7, THAP6, LIN9, FAM117A, PRKAG1, RNPEP, ADAM23, OMD, SPON2, IQANK1, SMC6,
PRR35, KIF13B, KLHDC8B, PMPCB, INKA2, ZNF829, TCL1A, PTH2, PXYLP1, TMSB15B, CD8A, NCAPD2, ALOX12B, CPSF3, CDH13, BROX, CKM, ZNF275, POLR2E, PUSL1, CYYR1, C3orf62, HBG2, ZSCAN29, SETDB2,
DERL1, NDUFAB1, MRPL58, B3GALT2, DIPK1A, CFAP299, DDOST, POFUT3, TRIP6, COX8A, ABCA7, MT-CYB, BLTP2, LEAP2, FKBP7, PRSS16, FYTTD1, WDR7, ADAM17, HCAR2, FBXO28, CYB5R3, ZNF536, FCHSD1, ADARB1,
ACBD3, LRRCC1, NRIP1, KAAG1, UQCRC1, AIMP1, PXMP2, CINP, ARID4A, TBC1D9B, KBTBD6, PSME1, ZNF365, GPR153, KHDC4, ADPRHL1, POMK, TPRX1, MAP9, HOXC9, SCYGR1, TCEAL3, RAMP3, HDDC3, HNF1A,
DIO1, NEDD8, MFSD12, F2RL1, METTL25, DUSP14, ESYT2, ESD, THBS4, SLC26A2, HNRNPUL2-BSCL2, DPYSL4, IL2RG, MIDEAS, RSBN1L, RAVER2, KRTAP5-5, BET1, DDB2, ERP29, FREM2, TATDN3, MMP16, ATP5F1E, DTD2,
PPIL4, PLVAP, TBX1, C1RL, CBFA2T2, WDR12, ZNF667, LHX1, SLC30A4, ZNF563, AKT3, SSRP1, MARCOL, CLDND2, ANXA8, PRSS36, FRS2, CIART, ZNF394, ARHGAP35, ZFTA, LCP1, IDH3B, DAPL1, TNKS2,
YBEY, TVP23C, NR0B1, CNPY4, CC2D2B, HIGD1A, PRG2, TRPC3, TEKTIP1, FAM114A2, TUBB2A, C10orf143, GCA, MSH6, BEND3, SASS6, DLGAP5, NRDC, GEMIN4, CMC1, TSPAN4, IL27RA, NMRK2, TNFSF10, GLRA3,
TOMM6, CCDC188, SIGLECL1, CSF2RA, ORM2, MUC5AC, LY6G5C, KCNMB2, ZNF500, AMOTL1, ARMC12, SMPD4, HNF1B, RPS13, ALG6, KRTAP27-1, NEURL3, SECTM1, TRIM16L, SPINT2, RPL36AL, MARCKSL1, SMIM32, BAZ2B, LMBRD2,
DEPDC1B, MSRB1, HAS1, SPMAP2L, JUN, S100A7P3, SOCS4, TECR, ASPSCR1, RELN, SH3RF3, CYP46A1, ACP5, CRYBB1, SLC15A1, PLCL2, CCDC83, LOX, PPP1CC, DVL2, CD19, ZSCAN18, RASIP1, GPR68, PRIM2,
POFUT4, ARL10, DSP, ABHD13, CFAP61, DCBLD1, GEMIN5, LINC02961, USP42, RPL18A, SCAMP4, FAM120B, NKX1-1, RGS8, ZNF148, APELA, DAG1, HPF1, DOP1A, MARCHF2, EPGN, FGFR1, PRH1, CLEC1A, AQP11,
DUSP5, MYOCD, OPN5, OSTF1, FRMPD1, IGHJ4, TIGD6, PTN, SLC67A2, WDR5B, TMEM223, MTA1, SHBG, MLLT11, POU3F1, CFAP107, FAM241A, CCNL2, MFN2, ETFDH, TLCD2, STUB1, SLC71A3P, UBE2D4, POU3F2,
RRP12, SGK2, CCDC180, INTS2, LPAR4, PROM2, TBX4, YAP1, GALM, TCHHL1, STAT2, LSG1, DNAJC16, CFAP263, HEMGN, POU4F2, GCN1, PPP1R21, KLHDC10, CTXN2, ABHD14A-ACY1, HS6ST3, ISL1, FBXO17, SLC25A46,
UBR3, MFSD2B, MYLIP, ZSCAN5A, CNRIP1, UTP18, SSPN, S100Z, IL16, ACVRL1, CCDC159, ADSS1, ABCB6, MT-ND5, SLC6A19, CCT7, RHOG, LCLAT1, CSRNP3, CACNA1E, GRHPR, TFDP1, MAML1, IRF2BPL, PECR,
LIX1, ZNF8, NLGN4Y, ZNF329, DHFR2, NRF1, ZNF514, SIRT7, DOT1L, ENGASE, MEIS1, METTL5, HADHB, IPO11, SLC49A3, CRADD, SLC16A4, EML5, DNAAF1, TRIM65, ZNF860, DBX1, KCNN4, RNF180, SGSM1,
ARL2BP, CERCAM, TRAJ35, DCTN3, JAG1, CAP2, PKD1L2, RNF125, SLC25A13, SIPA1L2, TMEM143, GRIA3, FYB1, RAD1, FANCD2, FAF1, MCTP1, CDK8, ZNF121, KRT14, IGLV6-57, SERPINA5, MID1, KLHL27, PLPP2,
ACTL10, CD164L2, ZNF506, CALN1, AK5, SLC16A10, PDCD1LG2, ZDHHC7, ARL5C, TAF11, FAM91A1, RPL11, SIGMAR1, OR5B12, SLC35G1, ZBTB14, TMEM239, SUPV3L1, RASSF7, IL23R, BMP3, CLCN3, TUBD1, MT-ND4, SIX5,
KBTBD11, EPS8L2, COPA, RETREG2, RDX, MAGEB3, BBX, TMEM107, LRRC61, CCDC28A, WDR70, TNFRSF4, CMKLR2, ERG, RBPJL, SPTLC2, ZNF888, TRBJ2-2P, PTPN7, ROM1, UBP1, VIP, IL1RN, EHHADH, TMEM214,
EMILIN1, RBFOX1, PSAP, GIPC2, NUP107, ARHGAP9, FAM168B, RPH3A, TOMM70, ANKRD53, PGBD4, SEM1, ATOSA, TSHR, RNF175, WDR97, MATN4, NOD2, NFE2, MAD2L1, SLC25A29, MRPL3, CTDSPL, RTN2, GRM3,
C5orf46, RASGEF1A, CCDC157, JAML, IDS, GPM6A, FRK, TXLNB, SORBS3, SASH3, TRAPPC2B, CSGALNACT2, OTOA, TRAFD1, TRMT10C, TNFRSF12A, SFRP5, MYO7A, PPP4R4, TP53I13, NPNT, LYRM4, COL12A1, SPDYC, CCSER2,
VPS18, KMT5C, COL2A1, NTM, PIK3R3, STXBP2, SFTPD, IGSF8, NRBP1, POU2AF1, ANTXR2, PGAM5, COMMD3-BMI1, POLR2J, TMEM263, DAB2IP, TIFAB, OXR1, ZFP69B, IL10RB, PTPN21, CRY2, QNG1, RAB39B, NYNRIN,
TPPP3, PRPF38A, DMGDH, SLC8A2, ZSCAN23, CENPF, GRIN1, TRIM71, CATSPERQ, SPEF2, IGLV1-44, EGLN3, CLDN1, ASB5, SLC16A6, ING2, CHMP1B, LRRC8B, MYCL, ASPDH, OR7G2, E2F5, POP7, IFT52, CHMP1A,
SELPLG, C20orf203, PERM1, SPATA22, H2AC4, SOX10, DIAPH3, PRR13, PRKX, SERINC4, CGB7, SYT1, ZBTB22, NRN1L, COQ3, ZSCAN9, LRBA, BATF, PIP5K1A, MTMR9, NAT9, MYL5, DNPH1, SLC34A3, ANXA11,
EZH1, ERAP1, CENPA, TRIM66, MAP3K5, CLEC19A, DNAJB14, ANKH, VPS35, ACBD6, DPM2, CELA2B, ZNF607, CT45A1, FMO1, SCARA3, AVPR1A, PDE4D, BCL2L11, PTCRA, HYKK, PLEKHG1, ACAD11, PPP1R17, CHMP2A,
PODNL1, POLR2G, CETN2, TRPM3, SDS, HELLS, CDK14, ZEB1, CTDP1, SLC7A9, NPHP3, ARG2, SLC61A1, TESMIN, SETX, CHMP3, BTG3, DPPA4, HOPX, B9D1, CABP7, TRAV8-3, FFAR4, CNR2, NKX2-8,
JADE3, SLC52A3, G3BP1, NIN, PPP2R5A, PIN4, ASCL5, ZNF571, SAP130, LCN12, JMY, PCDHGA12, PHLPP1, TMEM242, STARD9, HOXA1, DAW1, SCN3B, BRCA2, TCERG1L, SEZ6, HHLA2, MXD4, HECW2, COXFA4L3,
HIRA, CDC26, TAS2R14, GARIN2, TMEM229B, SLC1A2, EPB41L3, TPGS1, SCNM1, CERS6, FBXO27, HECA, EEIG2, DHRS7B, SCT, CPNE8, NKX6-3, RPS28, AKIRIN2, TRAPPC13, SH3BGR, CRABP2, BCL10, PUS3, HAAO,
DISP3, SEPTIN7, SLC9A3, PLXNB1, TERF2, GFER, CMIP, TMEM52, FAM177A1, H2BC1, PCNT, CASC3, LPP, CCDC32, ZCCHC12, TNFRSF10B, KDM5A, RPP14, SLC25A10, SERTAD2, SARM1, CSMD2, KLHL36, CHADL, NME7,
ZDHHC1, KCTD3, CENPQ, FBXL13, TMEM26, KRT78, GATA2, CACNA1D, ELP2, EDF1, MRPS35, PRR18, RECQL, TBC1D30, AXDND1, RUNX2, HUWE1, HOXA7, KIAA1217, METTL13, AFAP1, MAFB, SRRM1, AGK, CAPRIN1,
IRF1, ME2, DCK, PFDN6, TSPAN7, TJP3, TBX20, SRSF10, GDAP1, RAD54B, SMARCA4, ZNF837, FBF1, GABRB1, CCL4, STX19, DEDD2, TRAC, ZIK1, ADPRM, UBE2E2, CHGA, FGF17, PSENEN, TPBG,
LYSMD3, STAT5B, SIGLEC15, ITGA2B, ZNF182, RPL31, LIPT1, CETN3, WDR27, TMEM40, EPHX2, HBD, RNASEH2A, CUL5, DHX9, PADI4, SARAF, DTX2, ANKRD62, SMOC2, CHEK1, CENPM, STRA6, OTOS, ERICH1,
ZNF362, PDE7B, WDR91, DHX37, SH3BP4, ARCN1, GHDC, TOX4, CSNK2A1, LBX2, SOS1, KDELR3, SLURP2, MIA3, SLC38A2, SPA17, MTFR1, COG8, RBP2, DNAJC14, PODXL2, INPP5B, SLC7A7, TMEM187, FNBP1L,
DCC, ADGRG6, KBTBD4, AP3B1, SNX29, BLOC1S6, FOXK1, ALKBH8, MMP14, P3H2, CNP, ELAC2, ZNF23, SLC19A3, TTC39A, RPS8, ZNF470, ANO9, SCGB1C2, ZNF804A, ATP6V1H, PROS1, C3orf85, CDK12, ANKRD40CL,
SOX2, MMP7, ID4, RITA1, KIF25, DDX27, CAPRIN2, C10orf55, MEAK7, WBP1, NKTR, CLEC2L, DOLK, FCRL4, ARHGAP23, PCDHB12, UPRT, ZNG1A, STIM2, SNRNP70, VPS8, HLA-DRB1, ZCCHC17, SLC23A3, UFL1,
PLPPR3, CORO2A, ZNF655, ABITRAM, GAD2, SLC9B1, SDCBP, TANC2, C11orf86, ILF3, PCDHGA10, TSC2, AGO1, CCM2, GOLGA7, SLC31A1, ZNF287, AUH, SRSF8, TMEM121, NBR1, DEFB133, UQCRQ, CAPG, DNAJB1,
DCTN2, CCDC136, SLC9C2, TMEM39A, GALNT16, PLET1, WDR24, BRCC3, CAPS, FOXA2, CS, ST8SIA4, CHP1, GLA, SFT2D2, INSYN1, HJURP, NEFM, PLOD1, TRPC4AP, OAS1, KRTAP10-5, POLE3, ZNF790, PLA2R1,
PSG4, SPCS3, VTCN1, KATNB1, RDH8, EXOSC10, MGAT1, STX12, SHISA3, TMEM184B, NOD1, PRKD1, NPB, LINC02898, RAB4A, NF2, ZNF746, DACH1, FGF22, GPATCH1, H2AJ, CIMAP1C, TMED10, OLFML1, MFSD6,
IGF1R, CHORDC1, CALHM5, CARD19, STK35, EXOG, ANK3, PTPRB, AKR1C4, SMTNL2, ATP6V0D1, PYROXD1, PANK2, RBCK1, CTXN1, DCAF15, TNFSF18, VAMP4, BIVM, RBM20, ZNF674, CADM2, ABHD12B, RGL2, PFDN4,
PRPSAP2, PDE7A, IGHV3-23, RRN3, SCO2, TXNRD3, CCNI, STMP1, RAET1L, GFPT1, C1R, EGFLAM, GPR83, METTL27, PIK3R5, TRIM22, FAM237B, KAT6B, PPP1R37, SNX18, NYAP2, RUFY2, SERPINB6, CPEB1, ALDH1B1,
RPP30, VPS51, HACD3, ID1, TRMT6, DRC10, THTPA, PKDREJ, PFN2, APOLD1, ALX4, CD6, MTERF2, NRSN2, FZD5, NUP214, HSDL1, GTF2E1, CD99L2, TUBGCP5, SLC26A7, IPO5, MAL, ZNF730, GALNTL6,
SAMD14, HMGN3, ARSJ, MAN2A2, GPR137B, ISLR2, ADCK5, GABRD, FDXR, SLC4A2, ODF4, AHCTF1, MLPH, TRIB1, RCOR1, SMAD6, OR8D1, CAMSAP2, TREM1, MRPL54, CCR1, HSPA5, POT1, VSIG10L, YTHDC2,
NEIL2, SNX30, ZNF92, ARAP3, SPTSSA, MAOB, HOXB9, DBF4, MRPS27, RPA1, FCGRT, TUBB, C1QTNF12, CCR2, SAP30L, GREM2, PRRG3, ABTB2, DOCK5, ROBO1, KCNAB1, RICTOR, ATXN7L1, RPLP0, TIMP1,
RDH13, DCAF5, MED28, UBQLN4, NPC1L1, CPZ, ERVV-1, CD302, ZNF480, DDX11, BSG, STIM1, RNF19A, FAM53A, PEX5, EEF1G, RABL2A, TMEM267, CENPL, LHFPL1, ORC3, NAA15, SLC45A3, EPB41, RAB12,
RPL13, TMEM88, LAMA3, NKD2, LCN2, FER, SYNDIG1, ZACN, DNAI4, BBC3, PNP, NRL, POLR2C, FSTL5, MCM3AP, GABBR2, YY1AP1, INTS11, MAB21L1, RERE, CHMP4C, RNF40, XYLT2, CNOT8, F11,
ADGRF4, TSG101, MS4A13, NRN1, ADCY7, PPP3CC, SUV39H2, SARS1, PABPC4, SUCNR1, IAH1, ATP6V0B, KRTDAP, LMF2, PIGH, MYO5B, SDK1, NR5A2, TRIM6, UQCRB, TMEM216, FRG1, C1orf226, TMEM45A, TINCR,
INPP5K, P2RX1, NACA2, IL17D, IGHV3-38, PHF10, CYP1B1, ORAI3, ZFP91, ZNF132, RPTOR, RAD54L2, OVOL2, COMMD9, COA8, DAND5, SLC11A1, COP1, TTC8, SLC35D3, ARID5B, ARHGAP27, SASH1, CNN2, HSP90AA1,
TSPYL2, HOXB2, BCKDHB, LHFPL3, RIN2, S1PR1, NPIPB2, TMEM45B, PUM3, SMIM2, SNRNP35, TMX2, ISCA1, CCDC90B, RTTN, VPS36, SLPI, PGPEP1L, MRRF, PPT1, TIMM50, GABRG2, SLC35E2A, GEN1, PLGRKT,
AKAP7, PSMC5, ATP5MG, ARF3, SLC9A6, FAHD2A, UNC13D, BLM, PPP1R3D, NEK7, RCSD1, PIGS, PORCN, PLEKHG2, TMPO, YJU2, IL27, KRTAP4-2, KAT8, HOOK2, WDR37, HLA-DRB5, SUCLG1, MTX2, MT-ND2,
KCNV1, MTMR8, RBMS1, TGFBR1, UQCR11, SLC11A2, EIF3L, USP4, PYROXD2, WDR33, COL27A1, YWHAH, ANKS1A, COMMD10, ARHGEF12, CDC50B, P4HA3, GABRP, ZNF549, VEZT, PLA2G4D, MTSS1, PPP1R7, CRHBP, SETD9,
HES5, TRIM38, TTC21B, RRM2, ARHGDIB, PPM1K, ARHGAP45, SIRPD, PPL, BHLHE22, DONSON, NSMCE3, FEM1A, MAP10, ARL14EP, FAM228A, PCLAF, SIRPB2, E4F1, TF, AGR2, URB1, ADAP1, MGP, PPIE,
GLG1, TCEA1, CCN1, TRNAU1AP, DNAJC12, ANKRD9, GPR50, CPSF1, PDSS2, LY6G6E, LEPR, KCNH2, GNA14, HTR1E, IGF2BP2, TPK1, SAMD5, DUSP4, SLC66A3, MEIOSIN, EMD, TBC1D8B, KCTD9, IGHV3-66, ARMCX3,
PVRIG, GLI1, ESYT1, RNASEK-C17orf49, HAGHL, GALR1, DCAF12L2, USP16, HTR3A, NMNAT2, ARL6IP1, EVC, BLTP3B, RPL30, IFITM2, CD93, S100A3, SYS1-DBNDD2, CYP26B1, CKAP2, FTO, POP1, MTIF3, DHRS13, HAND1,
CARD6, TRAJ46, UBXN4, TPMT, ADGRE3, GGACT, KRT86, VNN1, GPRC5B, DLX5, ERI1, EXOC3L1, TEX26, IL12B, DPP6, RARB, NAA35, SYT3, PMF1, CHCHD3, C1orf174, CD200R1L, IQSEC2, PPARG, LGALS4,
ATN1, NDOR1, OSMR, POU2F3, SLC6A3, PPIL3, DRC2, WDR20, FGFBP2, BFSP1, SLC18A2, VDAC1, DAB1, PABIR1, TRPM8, YBX1, ZNF263, RLN3, MUCL3, ATRAID, SCEL, GBE1, GTF2H5, PIMREG, FPGT,
GLI2, LCAT, PHYKPL, SDAD1, MAP3K19, PIGBOS1, CES3, CMTR2, CCDC144NL, KMT5A, U2AF1, RTL3, LARP4B, MYCBPAP, GRIA2, PDZD11, FPR2, TNS1, C1QTNF5, XKR6, SYNPO2L, KLHL28, CCL28, STK38, TNNI3,
EIF4A1, KIAA1143, METTL2B, CDC25A, MRPL10, GPR146, ZNF71, LONRF2, CALML4, FOLR1, LRRC3B, TBCA, PYHIN1, ZYX, HAND2, HADHA, MORF4L1, NOP10, PRAC1, CYB5R4, NTF3, ZGLP1, ELF4, CDK16, ALDH3B1,
C5orf22, ZBTB8B, EDEM3, WAS, XPNPEP1, EIF4G3, GSTM3, FASTKD5, GBP2, HMGA2, ZNF677, FHIP2A, GAL3ST1, CEP135, TRIM7, OOSP3, GART, GTSF1L, FUT6, C6orf47, C8orf82, KRT2, ZNHIT1, TTL, FBRS,
NLRP8, USP19, RUSC2, FGF5, S100B, ACACB, SRPK3, MAP4, NUP43, CATSPER1, TENM2, FAM9B, VIPR2, IQCE, TSPAN18, NCOA3, SUDS3, DCPS, ZNF124, MAFK, WFDC2, APOBEC3G, VKORC1, DNAL1, GOLIM4,
POMT2, CES5A, RUMY2, SRSF11, PCDH19, LDB1, ELMO2, MST1, MRPL12, TGOLN2, CLN6, TPRA1, EBAG9, IL5, PTGER3, GAB4, MYH15, PRDX2, GRK1, MCMBP, MYL11, CFAP69, TRIM50, LMNTD1, CAVIN3,
GIT2, TRBJ1-3, TLDC2, IGHD3-3, PRPSAP1, CKB, ZNF830, DERA, VWA8, KATNIP, PCBP1, VSX1, SIRT4, ARHGAP33, EPCAM, EMC1, DDX60, AP2S1, CCDC22, ANKRD34A, CFAP47, SLC12A8, CAGE1, RBBP5, IGHV1-46,
PLD5, GRK2, VWCE, WAPL, CYP3A5, RUNDC1, DCAF16, MEFV, CMTM3, ACBD4, MRPL11, CPNE5, ARSK, GDA, ANKLE2, SLC39A2, PLXDC1, EDC3, NTN3, SPRED2, NFX1, ILK, IRF5, BAIAP2, PLD4,
SELENOH, IRAK1BP1, PTGR3, C10orf105, AHCYL1, TMEM160, PPP1CA, GATD1, TCEA2, IFNGR2, TANC1, AOC3, EPHX1, PRR14L, DUSP8, C9orf78, NEURL2, AANAT, GRPR, GPR75, SLC12A4, PIGO, ZNF281, PRAME, HHLA1,
EXOC4, C8orf33, C11orf52, PIGK, PGC, B4GALNT1, FAM135A, ZNF658, RNASE13, LRRC10B, AGPAT3, SFT2D1, TRAJ26, FANCC, CTNNB1, PABPC5, USP6, ACD, TMEM50B, MRPL47, TMEM59L, SLC16A9, CYP3A7, FOXO1, CBLN3,
ATOH1, ACOX3, BOD1L2, UPF2, TBC1D10C, SHISAL2B, ATOH8, ZNF37A, CENPI, SLC26A4, TIMM8A, TRBJ2-1, LOC102723971, PRDX5, SLC43A3, TEX14, GDF1, SNUPN, ZNF584, PRODH2, LPAR5, THNSL1, SFTPC, TRMU, SHC1,
TRIR, CYP4V2, ADRA1A, RPLP2, TOMM34, BRF1, GSTM1, KDF1, CLK4, DHX32, PRKAR2A, BTNL8, FXR2, PKP2, HAUS4, ZNF831, UTP14A, CELF6, TRAPPC10, OR2T10, LRRC39, ANO2, FN1, WBP1L, ENOX1,
GALE, DSCAM, LRRC57, BPI, RIC3, TMEM117, SEZ6L, SP110, CLEC2B, NAGPA, ARMC1, SCN1B, LVRN, XPA, LBR, EXOC7, AFF4, SLC2A7, PSMC3IP, UQCRHL, UBXN10, DIDO1, TMEM265, NPHS2, EXOC5,
ANO7, NLRX1, ZNF280B, TBC1D17, CEP78, PCP4L1, NCMAP, COL25A1, SPC24, MARK3, MTX3, SETD2, UNC5A, YIF1B, MAST3, HBQ1, ZFPL1, ACY1, UPP1, CIAO1, SHLD3, DPF1, RETSAT, SERPINA10, ETV3,
EXOC6B, ZG16, CDC25C, SMCO1, FBXO32, TIPE2, TSPO2, ATRIP, NUP58, HS3ST6, ZNF324B, OR4D6, POLR2B, RIOK2, SMC2, XXYLT1, ACVR2B, ODF2L, RAB40B, GRIN3B, DHDDS, GMPS, GPN2, TMEM132C, LY96,
ZNRF2, PCYT1A, CYTIP, NOMO3, PRAF2, RFX3, HEATR5B, CD226, MACROD2, GNE, PRELID3A, JAGN1, TCF15, TMEM171, C1QTNF6, H2BC4, FABP4, CCDC30, CDKN2C, UAP1L1, GALNT9, ERVV-2, FBXL7, HOXA2, SLC7A6,
ZNF648, OLFML2A, PTK2B, GRM4, KRTAP2-4, C22orf46P, ARSB, SETD6, ZNF765, EMB, ATP5MC2, GPR132, ARHGAP30, NXNL2, UGT1A4, EMC9, DGAT2L6, WWC2, FCHO1, ITGB3BP, RCL1, TULP4, ZFHX3, PPID, FXYD4,
LCMT1, UBXN11, CENPS, CLASP1, SYTL3, STARD3NL, UBE2J2, CLEC2D, ANKRD52, TRAV13-2, IGKV3-20, BRPF3, RBM27, CORO7-PAM16, CDH10, HSD17B7, TENM4, TTC9B, SPRED3, OTULINL, ABTB1, CARD16, RYK, ATCAY, MOAP1,
CHID1, TLR1, RDH5, COPS8, ZNF708, KCNA5, CLCNKB, PIK3R1, NUP85, ZBED11, F2RL2, UFC1, ITGA2, CFAP70, FOXA1, TPM1, SCAMP2, TOP2B, ANKRD36B, PLCB4, NEK10, TYW1B, ZDHHC5, SLC50A1, AVPI1,
EIF4EBP1, GARIN3, GTF2A2, ZNF529, AADAC, ACKR1, AK7, AP3S2, FAM89A, FUT1, DLL3, TEX56P, PI16, TAGLN2, MTMR14, OGN, IGFALS, SLC6A1, C12orf42, ZNF821, RBM28, MAP2K3, ERLN, FLAD1, FAM13A,
TSHZ1, TMEM120B, NR5A1, POR, VKORC1L1, RNF183, DNAJB5, DCDC2, PIGU, SLC35E2B, CLCNKA, C1QC, MYRF, CALY, ADH4, MDN1, RNF26, MAFA, RPS15, SLTM, PTAFR, ZFAND3, CCDC50, AKAP3, NOP53,
SYT9, ARHGAP32, GLYATL2, UQCC4, TESPA1, FAM177B, FKBP3, PRKD3, EXOSC7, TMEM91, FNDC10, EDRF1, TRGV9, RNF128, CRACR2A, PARP2, RHOV, CENPBD1P, MGAT5, RCCD1, NIPBL, NDE1, WFDC3, TRO, SUFU,
TFF3, CCND1, ZNF671, H2BC12, VRTN, SYNCRIP, SPRR1A, SEMA3B, C17orf58, HNRNPR, OVCA2, CLNS1A, LSM10, C1QL3, EDNRB, TRIM25, NAF1, CLDN6, MUL1, AKAP17A, SLC6A17, RBP5, CDC73, MTPN, ZNF680,
ARHGEF6, PRDM9, GUCD1, ATP6V1B2, ENTPD2, DNTTIP2, HYOU1, URGCP-MRPS24, PLAGL2, FNTB, HTRA1, TRIM56, KANSL1, NDUFA8, LANCL3, N4BP1, FAM174C, DSC2, MAP6, RNF166, THEM5, DSTYK, CNTNAP3, C10orf90, SGPP2,
CBLN2, ALOX15, PLPP7, MXD3, RNF135, CSHL1, GZF1, PHLPP2, CYB5R1, TMEM132D, RNF19B, GABARAPL2, ANP32A, SEPTIN1, HHAT, TMED3, SNX7, SSU72, PIGZ, SLC19A2, PIANP, ZNF718, WNT5A, OR5AR1, TRGV8,
SPATA6, ADAMTSL2, MAPK8, AGA, DENND2B, FAT2, HOXD3, FBXO43, ACTR6, GRIN2C, NUDCD2, SLC45A2, DYRK4, PDPK1, APOBEC3H, SLC2A8, ITGA11, IGLV3-22, SCNN1G, ATP8A2, ATF1, RSRC2, GLUD1, KLHL5, C6orf62,
MARK2, ADAT1, ARHGAP11A, PHAX, SHKBP1, UPK1A, DVL3, TNKS, RAMP2, LRP11, LTAP1, CLIC3, MMP17, PEAK3, CNDP1, NIBAN2, MIS12, ZNF852, CCDC33, TP53BP1, SPIN1, TAFA5, ME3, LTN1, PHF13,
IDH3G, TEX261, TUFM, GCM2, NXPE4, SPTBN5, C2orf66, WDR90, ALDH5A1, BTBD8, PRR19, ANXA1, DNASE1L2, PLA2G4E, NME5, CORO6, MARF1, TROAP, DPM3, CD300H, CMTM5, TNXB, C11orf68, RBM45, CHD6,
OTOP2, TTLL12, BCL7C, ZPBP2, HOXB8, OXCT1, HID1, AQP12A, TFRC, XYLT1, RNF149, DLGAP3, KARS1, CARMIL1, ANKZF1, GTF3C2, NDC1, TLE4, TLCD3B, SEC24B, LRIG3, TMEM164, SLBP, CHUK, ZSWIM1,
FBXW8, AKNAD1, ADRA2B, NPFFR2, LAX1, OOEP, CSNK1A1L, KCNE4, WDR59, MOB3A, ALG11, TRBV6-8, CUL1, CYB5B, GPATCH11, MOB4, KIAA1191, HSD17B8, TPX2, CLCC1, SH3BP5L, SIX2, HLF, TERF1, CDHR5,
ZBED6, ZNF189, ZNRF3, KCNK13, RNASE11, AHSA2P, LHX5, BST2, NR4A3, TMEM266, PLIN4, TSPAN10, ATG10, PRR15, FAM20A, DCP2, MSH4, PHGDH, ADAMTS5, LACC1, EHMT1, BDNF, SAFB, ZBTB35, FCRL2
